# PD181698

Organism: Homo sapiens
Source: Probes & Drugs

Targets (4):
- SLC6A2 (solute carrier family 6 member 2): cellular pActivity 6.16
- SLC6A4 (solute carrier family 6 member 4): cellular pActivity 5.69
- HTR1A (5-hydroxytryptamine receptor 1A): cellular pActivity 6.88
- SLC6A3 (solute carrier family 6 member 3): cellular pActivity 6.32
